Regulator: ETV1 (ETS variant transcription factor 1)
Species: Homo sapiens
Database: RegNetwork

Targets (10):
AR CAT EP300 ERG KAT2B KCNA2 MAPKAPK2 PRKACA RPS6KA1 RPS6KA5
